Organism: Homo sapiens
Source: Enrichr library Jensen TISSUES
Set type: genes or proteins expressed in a tissue or cell type
Resource: http://tissues.jensenlab.org/

Genes (24):
SCRG1, SLC1A6, AGTPBP1, CACNA2D2, PPP1R17, PTPRR, TK2, RGS8, PCP2, HOMER3, DNER, GRID2, NOP56, SPTBN2, KLHL1, CA8, PLEKHG4, CDR2, ATXN1L, PCAT2, SKOR2, PTPN4, CBLN2, CBLN1

Gene set: Cerebellar_Purkinje_cell
